cortical actin cytoskeleton (GO:0030864)
Danio rerio, FishEnrichr library GO Cellular Component 2018

Set type: genes annotated to a Gene Ontology cellular component

Genes (31):
antxr2a, wdr1, wipf2a, si:ch211-106h4, wipf3, capza1b, cap2, wipf1a, myripb, wasla, hip1rb, wipf1b, gys2, wasb, shroom4, hip1, wasa, si:dkey-197j19, shroom3, wipf2b, mlphb, llgl1, waslb, shroom2a, shroom2b,
mlpha, cap1, llgl2, shroom1, dcdc2b, capza1a
